Organism: Rattus norvegicus
Source: Rat Genome Database disease ontology annotations
Further genes annotated only to more specific terms: 6407
Evidence codes: EXP inferred from experiment; IEP expression pattern; ISO sequence orthology; ISS sequence or structural similarity

Genes annotated directly (102):
- RT1-Hb-ps1 (RT1 class II, locus Hb, pseudogene 1): exacerbates, ISO PMID:28332201
- Ggt1 (gamma-glutamyltransferase 1): ISO from CTD PMID:19784758
- Socs3 (suppressor of cytokine signaling 3): ISO from CTD PMID:19784758
- Serpina1 (serpin family A member 1): ISO from CTD PMID:17006946; ISO PMID:19738092 | susceptibility, ISO PMID:19961268
- Gabrr2 (gamma-aminobutyric acid type A receptor subunit rho 2): ISO from CTD PMID:19784758
- Mbl2 (mannose binding lectin 2): ISO PMID:19467940
- Serpine1 (serpin family E member 1): ISO from CTD PMID:29684222
- Tgm1 (transglutaminase 1): ISO from CTD PMID:19784758
- Alox5ap (arachidonate 5-lipoxygenase activating protein): ISO from CTD PMID:19784758
- Col3a1 (collagen type III alpha 1 chain): ISO from CTD PMID:11738102
- Hk3 (hexokinase 3): ISO from CTD PMID:19784758
- Cd79b (CD79b molecule): ISO from CTD PMID:19784758
- Hmox1 (heme oxygenase 1): ISO from CTD PMID:16964402
- Aldh1a1 (aldehyde dehydrogenase 1 family, member A1): ISO from CTD PMID:31651977
- Gstt1 (glutathione S-transferase theta 1): ISO PMID:21968078
- Ass1 (argininosuccinate synthase 1): ISO from CTD PMID:31651977
- Atp7b (ATPase copper transporting beta): ISO from CTD PMID:21364284
- Cck (cholecystokinin): ISO from CTD PMID:19784758
- Cyp7b1 (cytochrome P450 family 7 subfamily B member 1): ISO from CTD PMID:9802883
- Gstp1 (glutathione S-transferase pi 1): susceptibility, ISO PMID:12297838
- Il11 (interleukin 11): ISO from CTD PMID:16964402
- Thbd (thrombomodulin): ISO PMID:19487933
- Il1rap (interleukin 1 receptor accessory protein): ISO from CTD PMID:19784758
- Bcl2l1 (Bcl2-like 1): ISO from CTD PMID:19784758
- Faslg (Fas ligand): treatment, IEP PMID:29852394
- Clec4b2 (C-type lectin domain family 4, member B2): ISO from CTD PMID:19784758
- Il1r2 (interleukin 1 receptor type 2): ISO from CTD PMID:19784758
- St8sia1 (ST8 alpha-N-acetyl-neuraminide alpha-2,8-sialyltransferase 1): ISO from CTD PMID:19784758
- Sc5d (sterol-C5-desaturase): ISO from CTD PMID:12189593
- Cd86 (CD86 molecule): ISO from CTD PMID:19784758
- Afp (alpha-fetoprotein): ISO from CTD PMID:16965562
- Gpt (glutamic--pyruvic transaminase): ISO from CTD PMID:25455894
- Csf3 (colony stimulating factor 3): ISO from CTD PMID:19429242
- Sult1e1 (sulfotransferase family 1E member 1): ISO from CTD PMID:25922074
- Ccr1 (C-C motif chemokine receptor 1): ISO from CTD PMID:19784758
- Mmp9 (matrix metallopeptidase 9): ISO from CTD PMID:19784758
- Hfe (homeostatic iron regulator): ISO PMID:30651232
- Txn1 (thioredoxin 1): ISO from CTD PMID:16996028
- Mdm2 (MDM2 proto-oncogene): onset, IEP PMID:14555611
- Lat (linker for activation of T cells): ISO from CTD PMID:19784758
- Alpl (alkaline phosphatase, biomineralization associated): ISO from CTD PMID:19784758
- Nfkb1 (nuclear factor kappa B subunit 1): ISO from CTD PMID:15743782
- Cxcr2 (C-X-C motif chemokine receptor 2): ISO from CTD PMID:35961375
- Fah (fumarylacetoacetate hydrolase): ISO PMID:7545495
- Cpox (coproporphyrinogen oxidase): susceptibility, ISO PMID:7849704
- Jup (junction plakoglobin): ISO from CTD PMID:19784758
- Sco1 (synthesis of cytochrome C oxidase 1): ISO from CTD PMID:23345593
- Rac1 (Rac family small GTPase 1): ISO from CTD PMID:17058265
- Npc1 (NPC intracellular cholesterol transporter 1): ISO from CTD PMID:24901380
- Alad (aminolevulinate dehydratase): ISO from CTD PMID:24631795
- Cd3d (CD3 delta subunit of T-cell receptor complex): ISO from CTD PMID:19784758
- Nos2 (nitric oxide synthase 2): ISO from CTD PMID:19784758
- Myom1 (myomesin 1): ISO from ClinVar PMID:25741868
- Krt18 (keratin 18): severity, ISO PMID:17306787
- Grk5 (G protein-coupled receptor kinase 5): ISO from CTD PMID:19784758
- Nqo1 (NAD(P)H quinone dehydrogenase 1): ISO from CTD PMID:16610002
- Gng8 (G protein subunit gamma 8): ISO from CTD PMID:19784758
- Obp3 (alpha-2u globulin PGCL4): EXP from CTD PMID:1715830
- Il9r (interleukin 9 receptor): ISO from CTD PMID:19784758
- Socs1 (suppressor of cytokine signaling 1): ISO from CTD PMID:15197228
- Ccr2 (C-C motif chemokine receptor 2): ISO from CTD PMID:12845637
- Eno3 (enolase 3): ISO from CTD PMID:19784758
- Ahr (aryl hydrocarbon receptor): ISO from CTD PMID:20961953
- Acta2 (actin alpha 2, smooth muscle): ISO from CTD PMID:11738102
- Asah2 (N-acylsphingosine amidohydrolase 2): ISO from CTD PMID:15946935
- Prkcsh (PRKCSH beta subunit of glucosidase II): ISO PMID:12529853
- Rnase6 (ribonuclease A family member 6): ISO from CTD PMID:19784758
- Ins2 (insulin 2): ISO from CTD PMID:29684222
- Mthfr (methylenetetrahydrofolate reductase): ISO from CTD PMID:16877991
- Cyp1a2 (cytochrome P450, family 1, subfamily a, polypeptide 2): ISO from CTD PMID:12969438
- Aldh2 (aldehyde dehydrogenase 2 family member): susceptibility, ISO PMID:16408483
- Ddah1 (dimethylarginine dimethylaminohydrolase 1): ISO from CTD PMID:19784758
- Cyp2e1 (cytochrome P450, family 2, subfamily e, polypeptide 1): IEP PMID:19352025; IEP PMID:23002367; ISO PMID:20392357 | treatment, IEP PMID:21425780
- Amacr (alpha-methylacyl-CoA racemase): ISO from CTD PMID:12512044
- Srsf5 (serine and arginine rich splicing factor 5): ISO from CTD PMID:19784758
- Tnf (tumor necrosis factor): ISO PMID:11389006; ISO from CTD PMID:15946935
- Mx1 (MX dynamin like GTPase 1): ISO PMID:28139728
- Trmu (tRNA mitochondrial 2-thiouridylase): ISS from MouseDO
- Trem1 (triggering receptor expressed on myeloid cells 1): ISO from CTD PMID:12651611
- Itgb6 (integrin subunit beta 6): ISO from CTD PMID:18221819
- Nr1h4 (nuclear receptor subfamily 1, group H, member 4): ISO from CTD PMID:22130247
- Abcb4 (ATP binding cassette subfamily B member 4): ISO from CTD PMID:29808285
- Tyrobp (transmembrane immune signaling adaptor Tyrobp): ISO from CTD PMID:12651611
- Crispld2 (cysteine-rich secretory protein LCCL domain containing 2): ISO from CTD PMID:19784758
- Hspa1b (heat shock protein family A (Hsp70) member 1B): ISO from CTD PMID:19784758
- Arg1 (arginase 1): IEP PMID:16872590
- Sod1 (superoxide dismutase 1): ISO from CTD PMID:17877538
- Dnaja2 (DnaJ heat shock protein family (Hsp40) member A2): IEP PMID:15270078
- Hpgds (hematopoietic prostaglandin D synthase): ISO from CTD PMID:19784758
- Dpyd (dihydropyrimidine dehydrogenase): IEP PMID:10348793
- RT1-DOa (RT1 class II, locus DOa): EXP from CTD PMID:19784758
- Glul (glutamate-ammonia ligase): ISO PMID:31335486 | disease progression, ISO PMID:23362937
- Tm4sf4 (transmembrane 4 L six family member 4): ISO from CTD PMID:17069928
- Apc (APC regulator of WNT signaling pathway): ISO from CTD PMID:35362542
- Fas (Fas cell surface death receptor): treatment, IEP PMID:29852394
- Sort1 (sortilin 1): ISO from CTD PMID:28453831
- Nr1h2 (nuclear receptor subfamily 1, group H, member 2): ISO PMID:21815813
- Ccl2 (C-C motif chemokine ligand 2): ISO from CTD PMID:17125873
- Timp3 (TIMP metallopeptidase inhibitor 3): ISO from CTD PMID:19784758
- Ltb4r (leukotriene B4 receptor): ISO from CTD PMID:19784758
- Nrp1 (neuropilin 1): ISO from CTD PMID:19784758
- Ssu72 (SSU72 homolog, RNA polymerase II CTD phosphatase): ISS from MouseDO

Shown not to apply (1):
- Cyp2e1 : no association, ISO PMID:17950035

Disease: liver disease
Pathological processes of the LIVER.
Identifier: DOID:409
Synonyms: disorder of liver; hepatic disorder; liver diseases; Liver Dysfunction; Liver Dysfunctions
Parent terms: is a endocrine system disease; is a hepatobiliary disease
Child terms with annotated genes: glycogen storage disease IX (4); tyrosinemia type II (1); polycystic liver disease (12); renal-hepatic-pancreatic dysplasia (2); immunodeficiency 90 (1); hepatic fibrosis (9); liver glycogen storage disease (2); alcohol-associated liver disease (165); craniofaciocardiohepatic syndrome (1); mitochondrial DNA depletion syndrome 6 (1); immunoglobulin light chain amyloidosis (3); COACH syndrome (5); hepatorenal syndrome (5); alveolar echinococcosis (5); alpha 1-antitrypsin deficiency (1); clonorchiasis (4); opisthorchiasis (2); cystic echinococcosis (6); intrahepatic cholestasis (144); hepatitis (317); hepatic vascular disease (80); glycogen storage disease VI (1); liver cirrhosis (1183); Wilson disease (45); hepatopulmonary syndrome (9); Focal Nodular Hyperplasia (7); Pseudo-TORCH Syndrome 2 (1); GROWTH RETARDATION, INTELLECTUAL DEVELOPMENTAL DISORDER, HYPOTONIA, AND HEPATOPATHY (1); INTERSTITIAL LUNG AND LIVER DISEASE (1); Liver Abscess (6); Parasitic Liver Diseases (25); Phosphoenolpyruvate Carboxykinase Deficiency (2); Hepatic Insufficiency (171); Hepatomegaly (159); Hepatic Porphyrias (20); Severe Congenital Liver Disease (1); Liver Neoplasms (5392); Carnitine Palmitoyltransferase II Deficiency, Infantile (1); Trichohepatoneurodevelopmental Syndrome (1); Liver Injury (545); Zellweger syndrome (31); visceral leishmaniasis (34); steatotic liver disease (415); toxocariasis (3)
